# DNAJA2

Organism: Homo sapiens
Source: miEAA, NPInter mature

microRNAs (67):
hsa-miR-570-3p, hsa-miR-548f-3p, hsa-miR-1287-5p, hsa-miR-140-3p, hsa-miR-20b-3p, hsa-miR-4289, hsa-miR-561-3p, hsa-miR-1183, hsa-miR-1272, hsa-miR-548t-5p, hsa-miR-7-2-3p, hsa-miR-7-1-3p, hsa-miR-548a-3p, hsa-miR-527, hsa-miR-1284, hsa-miR-656-3p, hsa-miR-3065-3p, hsa-miR-1914-3p, hsa-miR-26a-1-3p, hsa-miR-376a-3p, hsa-miR-548d-3p, hsa-miR-320c, hsa-miR-19a-3p, hsa-miR-603, hsa-miR-9-3p,
hsa-miR-376c-3p, hsa-miR-320b, hsa-miR-3148, hsa-miR-452-3p, hsa-miR-548e-3p, hsa-miR-320a-3p, hsa-miR-101-3p, hsa-miR-4251, hsa-miR-3155a, hsa-miR-2054, hsa-miR-138-2-3p, hsa-miR-218-1-3p, hsa-miR-10a-3p, hsa-miR-376b-3p, hsa-miR-31-3p, hsa-miR-518a-3p, hsa-miR-548x-3p, hsa-miR-497-3p, hsa-miR-876-3p, hsa-miR-548n, hsa-miR-615-3p, hsa-miR-2113, hsa-miR-484, hsa-miR-625-3p, hsa-miR-19b-1-5p,
hsa-miR-338-3p, hsa-miR-944, hsa-miR-495-3p, hsa-miR-3144-3p, hsa-miR-3171, hsa-miR-590-3p, hsa-miR-664a-3p, hsa-miR-630, hsa-miR-379-3p, hsa-miR-587, hsa-miR-34a-3p, hsa-miR-320d, hsa-miR-576-3p, hsa-miR-660-5p, hsa-miR-3137, hsa-miR-411-3p, hsa-miR-380-3p
